Gene list: NOS-1
Species: Homo sapiens
Database: Harmonizome dataset Sanger Dependency Map Cancer Cell Line Proteomics
Description: cell line derived from Osteosarcoma Tumour (Cell Model Passports, SIDM00242)
Link: https://cellmodelpassports.sanger.ac.uk/passports/SIDM00242
Set type: cell line
Association: gene-cell line associations by differential expression of genes across cell lines
Measurement: protein expression by mass spectrometry

Higher abundance (99):
FIP1L1 TMEM11 SLC35D3 OCIAD1 HSD17B10 SMARCA5 FKBP7 CRELD1 GGH PRPF40A KIDINS220 PTBP2 SSR3 ARHGAP30 ALPL KDM5B KHDRBS1 ATAD2 CHAMP1 SUN2 TIMM9 CENPC CNPY3 CCDC134 ALDH1L1
CSTF3 HAX1 CPSF2 STIM2 CPSF1 FDX1 CGREF1 RCN3 NES CYB5R1 UGGT1 PANX3 SERPINH1 ALDH1L2 VAPA MYDGF DHRS2 P4HA2 TAF9 MIA3 ATF6B VWA8 CCDC167 POGZ FYTTD1
P3H1 HP1BP3 ADAR XPR1 AFG3L2 SMPD3 DHX9 TMEM119 RWDD1 RNPS1 XXYLT1 SATB2 PRC1 GLG1 HNRNPR SAP18 WDR33 EMC7 HYOU1 SARS2 MGAT2 KIF20A ACADVL SRCIN1 FKBP10
SMARCD1 SF3B3 IDH2 LMAN1 CBX8 FKBP14 CLPB MATR3 STIM1 DLAT GBP1 RBM25 VDAC3 SSR1 POLR3K MAFA TPST1 DDX24 CHTOP CPVL FADS2 CXADR SSR4 TRIP11

Lower abundance (98):
ABCB1 ABCF3 ADAM1A ADAMTS2 ADI1 ARHGEF34P ASCL3 ATN1 BCAR1 BLOC1S2 C8orf33 CAB39 CAB39L CCDC43 CCDC93 CCNL2 CEP55 CEP76 CHMP2B CHMP7 CNOT10 COMTD1 DESI1 DIAPH1 DNPEP
DPP3 DRG2 DTYMK DUSP3 DYNLL2 EHD2 EML3 EXOC2 EXOC8 GCLM GDAP1 GEMIN6 GNPTAB GTF2E2 HBS1L HIP1R HSD17B12 HSPA14 IAH1 IGHMBP2 ILKAP JMJD7 KLF5 KPNA4 LOC105369582
LRRC34 LRRC47 LRRFIP2 LTV1 MAP2K2 MARS2 MRPL35 OXNAD1 PALS2 PAPOLA PDCD2L PELO PFKL PLEKHA1 POLE4 PPID PPP1R12C PRKD2 PSEN2 PXN QSOX2 RABGGTB RELA RNF31 SCAND3
SEC16A SEC24C SPATA16 SSU72 STRN STRN4 TAB2 TBC1D13 TESC THUMPD3 TLK2 TNS3 TPD52L2 TUBA4A UBE2R2 UBR7 UCHL3 UROD WDR91 WFIKKN2 YBX2 ZFYVE16 ZNF622
